metanephric mesenchyme development (GO:0072075)
Mus musculus, miEAA, GO Annotations indirect mature

microRNAs (41):
mmu-miR-20a-5p, mmu-miR-344g-3p, mmu-miR-540-3p, mmu-miR-362-3p, mmu-miR-30d-5p, mmu-miR-665-3p, mmu-miR-384-5p, mmu-miR-466i-5p, mmu-miR-485-5p, mmu-miR-30e-5p, mmu-miR-222-3p, mmu-miR-30a-5p, mmu-miR-466d-5p, mmu-miR-124-3p, mmu-miR-155-5p, mmu-miR-1928, mmu-miR-3470a, mmu-miR-694, mmu-miR-30c-5p, mmu-miR-3082-5p, mmu-miR-1962, mmu-miR-760-3p, mmu-miR-543-3p, mmu-miR-466i-3p, mmu-miR-30b-5p,
mmu-miR-17-5p, mmu-miR-466k, mmu-miR-221-3p, mmu-miR-335-3p, mmu-miR-129-5p, mmu-miR-466p-5p, mmu-miR-1187, mmu-miR-329-3p, mmu-miR-297a-5p, mmu-miR-466e-5p, mmu-miR-297b-5p, mmu-miR-297c-5p, mmu-miR-759, mmu-miR-466l-5p, mmu-miR-879-5p, mmu-miR-466a-5p
